tooth agenesis
Homo sapiens, Harmonizome dataset GWASdb SNP-Disease Associations

A tooth disease characterized by failure to develop on or more missing teeth. (Human Disease Ontology, DOID_0050591)

Link: http://jjwanglab.org/gwasdb/gwasdb2/gwasdb2/go_trait/DOID:0050591
Set type: disease
Association: gene-disease associations by manual GWAS curation
Measurement: genetic association by data aggregation from genome-wide association and other genetic association studies

Genes (21):
- THSD7B (thrombospondin type 1 domain containing 7B)
- GRIN2B (glutamate ionotropic receptor NMDA type subunit 2B)
- MAP3K9 (mitogen-activated protein kinase kinase kinase 9)
- DLGAP1 (DLG associated protein 1)
- ERBB2 (erb-b2 receptor tyrosine kinase 2)
- LUZP2 (leucine zipper protein 2)
- AK9 (adenylate kinase 9)
- OFCC1 (orofacial cleft 1 candidate 1 (pseudogene))
- SMTNL2 (smoothelin like 2)
- GRIK4 (glutamate ionotropic receptor kainate type subunit 4)
- DTX3L (deltex E3 ubiquitin ligase 3L)
- APOLD1 (apolipoprotein L domain containing 1)
- ZBTB24 (zinc finger and BTB domain containing 24)
- THBS4 (thrombospondin 4)
- SAMSN1 (SAM domain, SH3 domain and nuclear localization signals 1)
- TBC1D10C (TBC1 domain family member 10C)
- DPYD (dihydropyrimidine dehydrogenase)
- P2RX4 (purinergic receptor P2X 4)
- RBFOX1 (RNA binding fox-1 homolog 1)
- FAM162A (family with sequence similarity 162 member A)
- TEAD1 (TEA domain transcription factor 1)
